PMC3146004__F4
Homo sapiens, Harmonizome dataset PFOCR Pathway Figure Associations 2023

Pathway assignment of the important genes based on KEGG (Pathway Figure Optical Character Recognition, )

Study: PMC3146004
Link: https://pfocr.wikipathways.org/figures/PMC3146004__F4.html
Set type: pathway

Genes (7):
- MAL (mal, T cell differentiation protein (MAL blood group))
- PCNA (proliferating cell nuclear antigen)
- CDK2 (cyclin dependent kinase 2)
- RHOH (ras homolog family member H)
- NODAL (nodal growth differentiation factor)
- SKP2 (S-phase kinase associated protein 2)
- IFNG (interferon gamma)
